Organism: Danio rerio
Source: Gene Ontology annotations
Aspect: biological process
Evidence codes: IEA electronic annotation

Genes annotated directly (2):
- ptk2ab (protein tyrosine kinase 2ab): involved in, IEA
- ptk2ba (protein tyrosine kinase 2 beta, a): involved in, IEA

GO term: signal complex assembly
The aggregation, arrangement and bonding together of a set of components to form a complex capable of relaying a signal within a cell.
Identifier: GO:0007172
Synonyms: signal complex formation
Parent terms: is a regulation of signal transduction; is a protein-containing complex assembly
